# Caudoputamen

Organism: Mus musculus
Source: Enrichr library Allen Brain Atlas
Set type: genes expressed above or below the brain average in a brain structure
Resource: http://www.brain-map.org/

Up-regulated or higher (301):
Gabrd, Ccng2, Lpl, Arg2, Sun2, Lrrk2, Gpr6, Gpr88, Arpp19, Ece1, Asphd2, MGC50722, Acvrl1, Man1a, Acvr1c, D5Ertd579e, Slc41a1, Cdk19, Ngef, Slk, Dlx6, Rarb, Arhgef9, Coch, Ippk,
Slc10a2, Ttyh1, Nexn, Smpd3, Nrg2, Itga5, Plxna2, Klhl2, Dach1, Spry2, Rhobtb2, Scube3, Thsd7a, Pcp4, Gpr158, Ryr1, Rragd, Tpst1, Ppp4r4, Spred1, Meis2, Dgkb, Adora2a, Slc2a13, Kcnj2,
Rps6ka5, Bcl11b, Dlgap3, Phactr1, KIAA1462, Dhx32, Spata2l, Tmod1, Abi2, ZNF180, Necab2, Gnal, Tnfrsf8, Strn, Plk2, Kazn, Akap1, Sh3gl3, C3ORF70, Sox8, Sumo3, Dpy19l3, Shb, Ppp3ca, Mbnl2,
Spock3, Pigw, Dock4, Grm3, Speg, Cyld, Pcdhga10, Cacna1h, Cuzd1, Bcr, Drd2, Kcnk2, Cdc42ep3, Eml5, Fam110b, Kcnab1, Slc25a27, Rgs4, Slc6a16, Tmem88, Pde7b, Plekhb1, Smad4, Sorbs1, H1f2,
Adcy5, Tent2, KIAA1377, Tlnrd1, Flrt3, OR11L1, Rcn1, Otulinl, Inf2, Erlin1, Usp3, Slc6a6, Nup93, Dgkh, Penk, Gcnt2, Cpne5, Ablim2, Zfp385b, Rbfox1, Plcb1, Id4, Sytl5, Actn1, Gpr155,
P4ha1, Ppp1r9a, Neto1, Tacr1, Atp2b1, Rps6ka4, Tcp11x2, Sertad4, Ppp1r1b, Chaf1b, Hpca, Sh2d5, Or8i2, Gnb5, Phyhip, Gprin3, Plcl2, Reln, Tsen34, Gsg1l, Cbr3, Gabra4, Kcna4, Zan, Pou3f4,
Tbc1d8, Rasgef1a, Kdm3a, Syt14, Pttg1ip, Rgs7bp, B3gnt2, Gng7, Rgs2, Pdyn, Serpina9, Baiap2, Ca12, Cnr1, Klf9, Traip, Egr4, KIAA1211L, Elmod1, Rasgrp2, Rgs9, Zdhhc14, Pdpk1, Kcnj4, Sowaha,
Chmp1b, Ppp1r2, Serpine2, Opn1sw, Pik3c2b, Sorcs2, Ppp1r7, Ppp1ca, Lmo7, Fam171a1, Cacnb2, Pdp1, Pmepa1, Ntrk1, C2cd2l, Itpr1, Tiam2, Cd4, Ric8b, Prkcb, Usp28, Cnst, Unc79, Arl4d, Scn4b,
Chst11, Slc17a8, Ntsr2, Aff3, Tle1, Rasd2, Cacnb1, Tesc, Prkar2b, Otof, Ppp2r5d, Ap1ar, Sema5b, Frmd8, Syt12, Prkch, KIAA1324, Gpr83, Drd1, Ccnd2, Cacna2d3, Ap1s1, Dolpp1, Galnt13, Me2,
Ptpn5, Ypel2, Ccm2, Scrn1, Ppp2r2a, Tomm70a, Egr1, Sh3rf2, Mn1, Rgs8, Ivns1abp, F13a1, Foxo1, C7ORF62, Lingo3, Itgb1bp1, Gucy1a1, Cap1, Thbs4, Srm, Smarcd1, Fbxl16, Stk26, Egr3, Ca11,
Emx1, Cacng4, Lpcat4, Kremen1, Rasgef1b, Zswim6, Myh10, Crybg3, Ppp1r16b, Mchr1, Pde10a, Robo2, Cnot7, Vrk1, Dgki, Mme, Smarcd3, Slc4a4, Arpp21, Plekha5, Osbpl8, Cebpd, Itga9, Atoh8, Kcnip2,
St8sia3, Pard3, Rem2, S100pbp, Gata3, Slc35d3, Npas2, Lmo2, Gripap1, Gpr146, Htr1b, Kcnq5, Srgap1, Sesn3, Efs, Zfyve28, Tle4, Ttll11, Rgs20, Acy1, Chrm4, Ctnna1, Myo1b, Clip4, Cdhr3,
Arf3

Down-regulated or lower (300):
Abhd8, Adam11, Adcy8, Adcyap1, Agrn, Aldh9a1, Aldob, Alkbh3, Ankrd13d, Ankrd33, Apc2, Aqp9, Ar, Arhgap12, Arhgdig, Arhgef1, Arid5b, Arl10, Arrdc1, Asb6, Asl, Tat, Atp13a2, Atp5if1, Atpaf2,
Auh, B3gnt8, B4galt5, Barx2, Bcl6, Bend6, Bex3, Btbd3, Btd, Btf3l4, C16ORF52, C17ORF80, C1ql2, C21ORF2, C2ORF42, Calb2, Camk2d, Camsap3, Carmil3, Cbln2, Cbln4, Ccdc136, Ccl17, Ccne2, Cd83,
Cdc7, Cdk2ap1, Cds2, Cep120, Cept1, Chst8, Ciao1, Cisd2, Clasp1, Clybl, Cmtm4, Col16a1, Col9a1, Coq7, Crat, Creb3l1, Crlf2, Csdc2, Csnk1g2, Cstb, Ctif, Cyb5d1, Dctd, Ddx39a, Ddx55,
Dennd1b, Dennd4b, Dgcr2, Disp2, Dner, Dscam, Dtd1, Dtx1, Ece2, Eddm3b, Edem1, Efemp2, Eif3f, Elovl6, Elp3, Ephb3, Faim2, Fam89b, Fau, Fbxo10, Fkbp4, Flnb, Flt3, Folr2, Fzd8,
G6pc3, Galns, Galnt1, Gjb6, Gmps, Gpr137, Grik1, Gys1, Hax1, Hck, Hcrtr1, Hdac6, Hdac7, Hectd2, Hjurp, Idua, Ift81, Igdcc4, Igsf3, Impa2, Ints8, Itih3, Kat5, Kcne4, Kcnip1,
Kif12, Kif3a, Kif5a, Klhdc10, Klhl34, Kndc1, Letmd1, Lhx5, Lrig1, Lsamp, Maged2, Map2k3, Map4k2, Mark4, Mast1, Mastl, Mccc1, Mfsd6, Minar1, Mmaa, Mmp9, Morf4l1, Mrpl19, Mrpl32, Mrps22,
Mtss1, Myb, Myo1c, NAT6, Ndrg3, Ndufb4, Nectin1, Nefh, Nkrf, Myc, Nrbp1, Nsun4, Ntf5, Ntng1, Nudt4, Nutf2, Olfm1, Oprl1, Optn, Osgin1, Ostc, Pacsin2, Pakap, Pank4, Pcbp4,
Pcdhgc4, Pdk3, Pfdn4, Pgap4, Pglyrp2, Phlpp2, Pilra, Pip5kl1, Plcd1, Plcxd2, Plg, Pnpla6, Podxl2, Pofut2, Polr2m, Ppih, Ppm1a, Ppm1g, Ppp2r2b, Prkar2a, Prkn, Prkra, Prmt7, Prrx2, Prune2,
Pstk, Rab3il1, Rasgrf1, Rc3h1, Relb, Reps1, Rere, Resp18, Ret, Rgs17, Rnaseh2a, Rps24, Rwdd2a, Sass6, Scand1, Scarb1, Scnn1g, Sdsl, Sec24a, Sec24b, Sema4g, Sfn, Sfrp2, Sgcd, Sgo2a,
Siglece, Slbp, Slc17a6, Slc1a6, Slc20a1, Slc27a4, Slc2a4, Slc34a1, Slc35b2, Slc36a4, Slc38a1, Slc38a4, Slc38a7, Slc39a14, Slc61a1, Slc6a11, Slc9a8, Smyd2, Snap91, Spag1, Sprr1a, Srprb, Stat1, Stat3, Stmn2,
Stmn3, Stx16, Stxbp1, SULT1C3, Suox, Syt13, Syt4, Szt2, Tanc1, Tars1, TAZ, Tcea2, Tcea3, Tfpi, Thap1, Tmed4, Tmem106c, Tmem145, Tnfrsf12a, Tnrc6a, Tpcn2, Tpra1, Traf5, Traf7, Trim66,
Trmt11, Tshz2, Tspan17, Tspan4, Tspan6, Ttc4, Ttll12, Tymp, Ubxn2a, Usp8, Utp3, Vamp1, Vars1, Vegfb, Vps18, Vwa5b2, Wdr77, Whamm, Wnt2b, Ypel4, Ywhaq, Zbtb40, Zbtb7b, Zfp24, Zfp263
